Organism: Homo sapiens
Source: Harmonizome dataset DisGeNET Gene-Phenotype Associations
Set type: phenotype
Association: gene-phenotype associations curated from genetic association studies
Measurement: genetic association by data aggregation from genome-wide association and other genetic association studies

Genes (114):
- CDK5 (cyclin dependent kinase 5)
- TBCA (tubulin folding cofactor A)
- FOS (Fos proto-oncogene, AP-1 transcription factor subunit)
- CCKBR (cholecystokinin B receptor)
- GRIN1 (glutamate ionotropic receptor NMDA type subunit 1)
- MFN2 (mitofusin 2)
- CXCL8 (C-X-C motif chemokine ligand 8)
- LPIN1 (lipin 1)
- CNR1 (cannabinoid receptor 1)
- GAL (galanin and GMAP prepropeptide)
- TLR4 (toll like receptor 4)
- HCAR2 (hydroxycarboxylic acid receptor 2)
- SPARC (secreted protein acidic and cysteine rich)
- SLC1A2 (solute carrier family 1 member 2)
- PRKCZ (protein kinase C zeta)
- NOS2 (nitric oxide synthase 2)
- ADM (adrenomedullin)
- ADAR (adenosine deaminase RNA specific)
- CACNA2D1 (calcium voltage-gated channel auxiliary subunit alpha2delta 1)
- MC1R (melanocortin 1 receptor)
- SYN2 (synapsin II)
- PTGER1 (prostaglandin E receptor 1)
- NTF3 (neurotrophin 3)
- MAPK1 (mitogen-activated protein kinase 1)
- EDN1 (endothelin 1)
- BDKRB1 (bradykinin receptor B1)
- RAF1 (Raf-1 proto-oncogene, serine/threonine kinase)
- MAPK9 (mitogen-activated protein kinase 9)
- OPRM1 (opioid receptor mu 1)
- NOS1 (nitric oxide synthase 1)
- AGRN (agrin)
- GFAP (glial fibrillary acidic protein)
- STAT3 (signal transducer and activator of transcription 3)
- PGPEP1 (pyroglutamyl-peptidase I)
- CACNA1H (calcium voltage-gated channel subunit alpha1 H)
- MPZ (myelin protein zero)
- MMP3 (matrix metallopeptidase 3)
- NGF (nerve growth factor)
- IL6 (interleukin 6)
- TNF (tumor necrosis factor)
- GDNF (glial cell derived neurotrophic factor)
- CNR2 (cannabinoid receptor 2)
- PNOC (prepronociceptin)
- SCN10A (sodium voltage-gated channel alpha subunit 10)
- AGER (advanced glycosylation end-product specific receptor)
- PDYN (prodynorphin)
- ALOX12 (arachidonate 12-lipoxygenase, 12S type)
- ALOX5 (arachidonate 5-lipoxygenase)
- KNG1 (kininogen 1)
- IL1A (interleukin 1 alpha)
- PRKCE (protein kinase C epsilon)
- IL1RN (interleukin 1 receptor antagonist)
- VIP (vasoactive intestinal peptide)
- IL4 (interleukin 4)
- PROK2 (prokineticin 2)
- TAT (tyrosine aminotransferase)
- SCN11A (sodium voltage-gated channel alpha subunit 11)
- CSK (C-terminal Src kinase)
- PTGS1 (prostaglandin-endoperoxide synthase 1)
- AVP (arginine vasopressin)
- IGF1 (insulin like growth factor 1)
- P2RX3 (purinergic receptor P2X 3)
- TNFRSF11B (TNF receptor superfamily member 11b)
- PROKR1 (prokineticin receptor 1)
- IL13 (interleukin 13)
- MAPK8 (mitogen-activated protein kinase 8)
- TACR1 (tachykinin receptor 1)
- AAK1 (AP2 associated kinase 1)
- HTR2A (5-hydroxytryptamine receptor 2A)
- HOXD1 (homeobox D1)
- SIGMAR1 (sigma receptor chaperone 1)
- NIPSNAP1 (nipsnap homolog 1)
- CARTPT (CART prepropeptide)
- PIEZO2 (piezo type mechanosensitive ion channel component 2)
- ADA (adenosine deaminase)
- CAMK2A (calcium/calmodulin dependent protein kinase II alpha)
- COMT (catechol-O-methyltransferase)
- SLC17A7 (solute carrier family 17 member 7)
- CRHR1 (corticotropin releasing hormone receptor 1)
- AIF1 (allograft inflammatory factor 1)
- METTL9 (methyltransferase 9, His-X-His N1(pi)-histidine)
- TRPA1 (transient receptor potential cation channel subfamily A member 1)
- RP9 (RP9 pre-mRNA splicing factor)
- REG3A (regenerating family member 3 alpha)
- HMGB1 (high mobility group box 1)
- ITGA2 (integrin subunit alpha 2)
- TAC1 (tachykinin precursor 1)
- PTGS2 (prostaglandin-endoperoxide synthase 2)
- MAPK3 (mitogen-activated protein kinase 3)
- LRP1 (LDL receptor related protein 1)
- NR2C2 (nuclear receptor subfamily 2 group C member 2)
- TRPV4 (transient receptor potential cation channel subfamily V member 4)
- ST3GAL4 (ST3 beta-galactoside alpha-2,3-sialyltransferase 4)
- UPK3A (uroplakin 3A)
- MAPK7 (mitogen-activated protein kinase 7)
- THBD (thrombomodulin)
- SLC12A5 (solute carrier family 12 member 5)
- ANXA5 (annexin A5)
- CALB2 (calbindin 2)
- ATF2 (activating transcription factor 2)
- BDKRB2 (bradykinin receptor B2)
- DRD3 (dopamine receptor D3)
- AGT (angiotensinogen)
- PRKCG (protein kinase C gamma)
- PTHLH (parathyroid hormone like hormone)
- CALCA (calcitonin related polypeptide alpha)
- IL1B (interleukin 1 beta)
- INSR (insulin receptor)
- PDAP1 (PDGFA associated protein 1)
- TRPV1 (transient receptor potential cation channel subfamily V member 1)
- P2RX2 (purinergic receptor P2X 2)
- CCL2 (C-C motif chemokine ligand 2)
- GRIN2B (glutamate ionotropic receptor NMDA type subunit 2B)
- IL10 (interleukin 10)

Gene list: Tactile Allodynia
Link: https://www.disgenet.org/browser/0/1/0/C0751213
